# metallopeptidase activity

Organism: Homo sapiens
Source: miEAA, miRPathDB GO Molecular function mature

microRNAs (3):
hsa-miR-143-3p, hsa-miR-29b-3p, hsa-miR-451a
